Organism: Homo sapiens
Source: Harmonizome dataset GeneRIF Biological Term Annotations
Set type: biological term
Association: gene-biological term associations from literature-supported statements describing functions of genes
Measurement: association by literature curation

Genes (392):
KCNIP4 G6PC2 PDCD1 GATA1 APOBEC3H INS HTR2A SOST EFNB2 GNB3 MIR150 HAMP CD27 LBP ALPL ID2 SLC2A9 MIR1-1 PI4KA DBH DRD2 FGA CYP1B1 BMPR1A LIFR
ANGPT2 SLC40A1 CCR5 FADS1 IL10 NFKB1 XBP1 PON1 HBG2 HLA-DQA1 NTN1 ANKK1 FTL IL1B TNF OPRM1 CHIT1 ITGA4 SULT2A1 IDH2 SELP PTH1R ABCA3 PTGS2 COL1A1
TNFSF10 CD40LG MYC HP DNMT3A CD36 SERPINE1 EPHB2 LRP5 CYP2D6 NTSR1 LPL NPY2R PCSK1 MBNL1 CDKN2B PLAT PTPRC NANOG RBP4 TCF7L2 PPARG UGT1A7 CD80 GAD2
HNF1B DEL22Q11.2 POU5F1 KLK7 AHSG NPY TLR2 CHRNA4 LCP1 LCN2 MICB FLT3 CXCL10 CHI3L1 BDNF ABCA1 ARG1 ADCY3 GRM7 TNFRSF11B HBA1 LEP PTGDS AGER DRD1
CIBAR2 CRP ATG16L1 SCD KCNJ11 SPTAN1 JUN ORMDL3 SLC6A3 HNF1A TP53 GRK4 HLA-DRB5 SOD1 SFTPC IDH1 TOMM40 DKK1 EDN1 KDR ABCB1 G6PC1 HLA-B VEGFA ANGPTL4
SLC6A4 RET SULT1A1 ALDH2 TPH2 EPO MIR210 FKTN FLG AGT HLA-DRB4 RGS2 SFTPA1 DDB2 EGF PEX2 REN PLA2G7 ZNF432 GCG HFE ACE NOS3 ADIPOQ IL2RA
ADH1B DRD4 GH1 BMPR2 GC CHRNA6 F2 SORL1 GPT NR3C2 APOA1 OXTR CAMTA1 TLR4 IGFBP3 BRAF BRAP ADRA2B FAS APOA5 APOB CRYAB FGB CD14 NOG
ABCB11 ACTN3 ESR2 AMH DRD3 HLA-DQB1 CYBA KISS1 DDAH1 MIR503 PTGDR SLC4A1 IGFBP4 STAT3 VTCN1 PKM MAPT MIF LRP2 RELN IGF1 IL7R MTOR MTHFR LGALS2
PTPN22 LY86 FMR1 IBD5 CXCL8 CD274 CD86 FASLG RETN HAVCR1 FOXP3 PYY MKI67 ADAMTS13 ITGB1 PROM1 PROZ HLA-A LTA PLAG1 AKAP10 MGMT MMP12 ABCB4 SELE
PLCE1 PLIN1 LCT CYP1A1 CCL2 HTR1B IL12RB1 HLA-DRB3 FGF10 NOS2 CAPN10 FABP4 CYCS UCP3 SLC38A2 ITGB3 CTLA4 KIT LPIN2 APP WWC1 IGF2 HJV SUMO4 NR3C1
BMP7 HBG1 CA6 AGTR1 KL DIRAS2 FCRL4 OTC LPIN3 ALAS2 MMP9 PDGFRA VCAM1 IL1A F5 VDR CFH IRS1 ITLN1 MMP2 HLA-DRB1 CDKN2A PCDH1 YAP1 FABP5
CXCR4 TGFB1 S100B SPINK5 FCGR2B CNTNAP2 PTH MIR186 ADRB2 GHR PTX3 FNDC5 NOD1 CDH13 CYP2C19 IL18 LPIN1 GLDC APOE GCKR ATXN7 CST3 TFE3 SFTPB GGT1
CRHR1 MMP7 CYP2B6 MIR451A ADD1 AS3MT TFPI MIR133A2 GHRL IL4 APCS GJA4 C1QTNF3 FGF21 MBL2 IL6 MYH7 NFIA MIR133B MC4R NPM1 NLRP3 SLC11A1 AMY1A FABP1
UCP2 BCR ABL1 KCNH2 HSD17B2 NCF4 GSTM1 SMN2 IL15 GPR101 CYP21A2 BMP4 CILP BCL2 IDE IGFBP1 KIAA1217 UGT1A1 FCRLA SLC22A5 CXCL9 KMT2A BMPR1B AVPR2 FTO
TLR5 NPPB TFR2 FGF23 MYO18B COMT NELL1 FCGR1A C4A NOD2 PTEN PODXL GHSR TNFSF11 MIR133A1 F7 NOS1AP APOC3 PHOX2B PER2 IL2 SHBG PSMB8 ADRB3 CD34
MIR122 IFNG SDHA KITLG LEPQTL1 EGFR GPX3 MAOA CNR1 IGH OPTN TPH1 FADS2 NQO1 PPARGC1A ATRX GRM5

Set: adults
